microRNA set: P00008 Axon guidance mediated by Slit Robo
Species: Homo sapiens
Database: miEAA, miRWalk Pathways mature

microRNAs (51):
hsa-let-7b-5p, hsa-miR-1-3p, hsa-miR-101-3p, hsa-miR-106b-5p, hsa-miR-122-5p, hsa-miR-124-3p, hsa-miR-125b-5p, hsa-miR-126-3p, hsa-miR-126-5p, hsa-miR-1296-5p, hsa-miR-137-3p, hsa-miR-138-5p, hsa-miR-142-3p, hsa-miR-146a-5p, hsa-miR-148b-3p, hsa-miR-149-5p, hsa-miR-150-5p, hsa-miR-155-5p, hsa-miR-185-5p, hsa-miR-193b-3p, hsa-miR-194-5p, hsa-miR-195-5p, hsa-miR-203a-3p, hsa-miR-21-5p, hsa-miR-216a-5p,
hsa-miR-217-5p, hsa-miR-223-3p, hsa-miR-224-5p, hsa-miR-23a-3p, hsa-miR-25-3p, hsa-miR-26b-5p, hsa-miR-29a-3p, hsa-miR-29b-3p, hsa-miR-29c-3p, hsa-miR-302b-3p, hsa-miR-30a-5p, hsa-miR-30c-2-3p, hsa-miR-30c-5p, hsa-miR-31-5p, hsa-miR-330-3p, hsa-miR-335-5p, hsa-miR-342-3p, hsa-miR-372-3p, hsa-miR-375-3p, hsa-miR-421, hsa-miR-423-3p, hsa-miR-455-3p, hsa-miR-484, hsa-miR-608, hsa-miR-652-3p,
hsa-miR-93-3p
